Organism: Xenopus laevis
Source: Alliance of Genome Resources disease annotations
Evidence codes: IEA electronic annotation

Associated genes (2):
- tnfrsf11a.L (tumor necrosis factor receptor superfamily member 11a L homeolog): implicated via orthology, IEA based on TNFRSF11A (Hsa)
- tnfrsf11a.S (tumor necrosis factor receptor superfamily member 11a S homeolog): implicated via orthology, IEA based on TNFRSF11A (Hsa)

Disease: autosomal recessive osteopetrosis 7
An osteopetrosis characterized by autosomal recessive inheritance that has material basis in homozygous or compound heterozygous mutation in the TNFRSF11A gene on chromosome 18q21.
Identifier: DOID:0110946
Synonyms: autosomal recessive osteoclast-poor osteopetrosis with hypogammaglobulinemia; autosomal recessive osteopetrosis type 7; OPTB7; osteoclast-poor osteopetrosis with hypogammaglobulinemia; osteopetrosis-hypogammaglobulinemia syndrome
Parent terms: is a autosomal recessive disease; is a osteopetrosis; is a agammaglobulinemia
